Cell type: Fibroblast, Ectocervix
Species: Homo sapiens
Database: CellMarker 2.0
Cell Ontology: CL:0000057
Papers: Distinct populations of antigen-specific tissue-resident CD8+ T cells in human cervix mucosa. JCI insight 2021 (PMID 34156975)
Tissue: Ectocervix
Condition: normal

Marker genes (1):
- SFRP2 (secreted frizzled related protein 2): experiment (PMID 34156975)
